microRNA set: SNARE complex (GO:0031201)
Species: Homo sapiens
Database: miEAA, GO Annotations indirect mature

microRNAs (808):
hsa-let-7a-5p, hsa-let-7b-5p, hsa-let-7c-5p, hsa-let-7d-5p, hsa-let-7e-5p, hsa-let-7f-2-3p, hsa-let-7f-5p, hsa-let-7g-5p, hsa-let-7i-5p, hsa-miR-1-3p, hsa-miR-100-3p, hsa-miR-100-5p, hsa-miR-101-3p, hsa-miR-103a-2-5p, hsa-miR-103a-3p, hsa-miR-106a-5p, hsa-miR-106b-5p, hsa-miR-107, hsa-miR-10a-5p, hsa-miR-10b-5p, hsa-miR-1180-5p, hsa-miR-1184, hsa-miR-1185-1-3p, hsa-miR-1185-2-3p, hsa-miR-1200,
hsa-miR-1205, hsa-miR-1207-5p, hsa-miR-122-3p, hsa-miR-122-5p, hsa-miR-1224-3p, hsa-miR-1225-3p, hsa-miR-1226-3p, hsa-miR-1228-3p, hsa-miR-1229-3p, hsa-miR-122b-5p, hsa-miR-1233-3p, hsa-miR-1236-3p, hsa-miR-1237-5p, hsa-miR-124-3p, hsa-miR-1245b-3p, hsa-miR-1245b-5p, hsa-miR-1247-3p, hsa-miR-1249-5p, hsa-miR-1250-3p, hsa-miR-1252-3p, hsa-miR-1255b-2-3p, hsa-miR-1257, hsa-miR-125a-5p, hsa-miR-125b-2-3p, hsa-miR-126-5p,
hsa-miR-1263, hsa-miR-1266-3p, hsa-miR-1267, hsa-miR-1271-3p, hsa-miR-1272, hsa-miR-1273h-5p, hsa-miR-1277-5p, hsa-miR-128-1-5p, hsa-miR-128-2-5p, hsa-miR-1285-3p, hsa-miR-1285-5p, hsa-miR-1286, hsa-miR-129-5p, hsa-miR-1292-3p, hsa-miR-1295b-3p, hsa-miR-1296-5p, hsa-miR-1299, hsa-miR-1304-3p, hsa-miR-1306-5p, hsa-miR-130a-3p, hsa-miR-130b-3p, hsa-miR-130b-5p, hsa-miR-132-3p, hsa-miR-1321, hsa-miR-1343-3p,
hsa-miR-1343-5p, hsa-miR-136-3p, hsa-miR-136-5p, hsa-miR-138-1-3p, hsa-miR-138-2-3p, hsa-miR-141-5p, hsa-miR-142-3p, hsa-miR-144-3p, hsa-miR-1468-3p, hsa-miR-147a, hsa-miR-148a-3p, hsa-miR-148b-3p, hsa-miR-149-3p, hsa-miR-150-3p, hsa-miR-150-5p, hsa-miR-152-3p, hsa-miR-152-5p, hsa-miR-153-3p, hsa-miR-153-5p, hsa-miR-155-5p, hsa-miR-15a-5p, hsa-miR-15b-3p, hsa-miR-15b-5p, hsa-miR-16-5p, hsa-miR-17-3p,
hsa-miR-17-5p, hsa-miR-181a-5p, hsa-miR-181b-5p, hsa-miR-181c-5p, hsa-miR-181d-5p, hsa-miR-182-3p, hsa-miR-1825, hsa-miR-1827, hsa-miR-183-5p, hsa-miR-185-5p, hsa-miR-186-3p, hsa-miR-187-5p, hsa-miR-18a-3p, hsa-miR-18a-5p, hsa-miR-18b-5p, hsa-miR-190a-3p, hsa-miR-1910-3p, hsa-miR-1913, hsa-miR-192-3p, hsa-miR-192-5p, hsa-miR-193b-3p, hsa-miR-194-3p, hsa-miR-195-5p, hsa-miR-197-3p, hsa-miR-198,
hsa-miR-199a-5p, hsa-miR-199b-5p, hsa-miR-19a-3p, hsa-miR-19a-5p, hsa-miR-19b-1-5p, hsa-miR-19b-2-5p, hsa-miR-19b-3p, hsa-miR-200b-3p, hsa-miR-200c-3p, hsa-miR-202-3p, hsa-miR-203a-3p, hsa-miR-203a-5p, hsa-miR-204-3p, hsa-miR-205-5p, hsa-miR-2054, hsa-miR-206, hsa-miR-208a-5p, hsa-miR-208b-5p, hsa-miR-20a-3p, hsa-miR-20a-5p, hsa-miR-20b-3p, hsa-miR-20b-5p, hsa-miR-21-5p, hsa-miR-210-3p, hsa-miR-210-5p,
hsa-miR-2115-3p, hsa-miR-2117, hsa-miR-212-5p, hsa-miR-214-3p, hsa-miR-214-5p, hsa-miR-215-5p, hsa-miR-216a-5p, hsa-miR-216b-3p, hsa-miR-218-5p, hsa-miR-219b-3p, hsa-miR-22-3p, hsa-miR-221-3p, hsa-miR-222-3p, hsa-miR-223-5p, hsa-miR-2277-5p, hsa-miR-2278, hsa-miR-2355-5p, hsa-miR-24-3p, hsa-miR-25-5p, hsa-miR-2682-3p, hsa-miR-2682-5p, hsa-miR-26a-1-3p, hsa-miR-26a-2-3p, hsa-miR-26b-5p, hsa-miR-27a-5p,
hsa-miR-27b-5p, hsa-miR-2861, hsa-miR-296-5p, hsa-miR-298, hsa-miR-299-5p, hsa-miR-29a-5p, hsa-miR-29b-1-5p, hsa-miR-29b-2-5p, hsa-miR-301a-3p, hsa-miR-301b-3p, hsa-miR-302a-3p, hsa-miR-302a-5p, hsa-miR-302b-3p, hsa-miR-302b-5p, hsa-miR-302c-3p, hsa-miR-302d-3p, hsa-miR-302d-5p, hsa-miR-302e, hsa-miR-302f, hsa-miR-3065-3p, hsa-miR-30a-5p, hsa-miR-30b-3p, hsa-miR-30b-5p, hsa-miR-30c-1-3p, hsa-miR-30c-2-3p,
hsa-miR-30c-5p, hsa-miR-30d-5p, hsa-miR-30e-5p, hsa-miR-3116, hsa-miR-3120-3p, hsa-miR-3124-3p, hsa-miR-3125, hsa-miR-3130-3p, hsa-miR-3137, hsa-miR-3141, hsa-miR-3142, hsa-miR-3143, hsa-miR-3144-3p, hsa-miR-3145-5p, hsa-miR-3150a-3p, hsa-miR-3150a-5p, hsa-miR-3150b-3p, hsa-miR-3150b-5p, hsa-miR-3152-5p, hsa-miR-3154, hsa-miR-3156-5p, hsa-miR-3157-5p, hsa-miR-3158-5p, hsa-miR-3160-3p, hsa-miR-3163,
hsa-miR-3175, hsa-miR-3178, hsa-miR-3180-5p, hsa-miR-3183, hsa-miR-3184-3p, hsa-miR-3185, hsa-miR-3187-5p, hsa-miR-3189-3p, hsa-miR-3194-3p, hsa-miR-32-3p, hsa-miR-3200-3p, hsa-miR-3202, hsa-miR-320a-3p, hsa-miR-324-3p, hsa-miR-326, hsa-miR-330-5p, hsa-miR-331-3p, hsa-miR-335-3p, hsa-miR-335-5p, hsa-miR-33a-5p, hsa-miR-33b-3p, hsa-miR-342-3p, hsa-miR-342-5p, hsa-miR-345-3p, hsa-miR-34a-5p,
hsa-miR-34b-5p, hsa-miR-3529-3p, hsa-miR-3606-3p, hsa-miR-3609, hsa-miR-361-5p, hsa-miR-3612, hsa-miR-3613-3p, hsa-miR-3619-5p, hsa-miR-3622a-3p, hsa-miR-3622b-3p, hsa-miR-3646, hsa-miR-3658, hsa-miR-365a-3p, hsa-miR-365b-3p, hsa-miR-3662, hsa-miR-3663-3p, hsa-miR-3664-3p, hsa-miR-3666, hsa-miR-3667-3p, hsa-miR-3668, hsa-miR-367-5p, hsa-miR-3671, hsa-miR-3672, hsa-miR-3677-3p, hsa-miR-3679-3p,
hsa-miR-3689a-3p, hsa-miR-3689b-3p, hsa-miR-3689c, hsa-miR-369-3p, hsa-miR-3690, hsa-miR-3691-3p, hsa-miR-3692-3p, hsa-miR-3714, hsa-miR-371a-3p, hsa-miR-372-3p, hsa-miR-373-3p, hsa-miR-374a-3p, hsa-miR-374a-5p, hsa-miR-374b-3p, hsa-miR-374b-5p, hsa-miR-374c-3p, hsa-miR-375-3p, hsa-miR-377-3p, hsa-miR-377-5p, hsa-miR-378a-5p, hsa-miR-378g, hsa-miR-378j, hsa-miR-381-5p, hsa-miR-382-3p, hsa-miR-382-5p,
hsa-miR-383-3p, hsa-miR-383-5p, hsa-miR-3910, hsa-miR-3916, hsa-miR-3919, hsa-miR-3920, hsa-miR-3922-5p, hsa-miR-3924, hsa-miR-3925-3p, hsa-miR-3927-3p, hsa-miR-3928-3p, hsa-miR-3929, hsa-miR-3937, hsa-miR-3941, hsa-miR-3942-3p, hsa-miR-3944-5p, hsa-miR-3960, hsa-miR-3978, hsa-miR-410-3p, hsa-miR-411-5p, hsa-miR-421, hsa-miR-424-5p, hsa-miR-4252, hsa-miR-4254, hsa-miR-4263,
hsa-miR-4267, hsa-miR-4270, hsa-miR-4273, hsa-miR-4279, hsa-miR-4284, hsa-miR-4286, hsa-miR-4287, hsa-miR-429, hsa-miR-4291, hsa-miR-4292, hsa-miR-4294, hsa-miR-4295, hsa-miR-4297, hsa-miR-4306, hsa-miR-4307, hsa-miR-4308, hsa-miR-431-5p, hsa-miR-4312, hsa-miR-4313, hsa-miR-4314, hsa-miR-4320, hsa-miR-4324, hsa-miR-4422, hsa-miR-4423-3p, hsa-miR-4423-5p,
hsa-miR-4428, hsa-miR-4433a-3p, hsa-miR-4436b-5p, hsa-miR-4438, hsa-miR-4441, hsa-miR-4443, hsa-miR-4445-3p, hsa-miR-4445-5p, hsa-miR-4446-5p, hsa-miR-4448, hsa-miR-4455, hsa-miR-4457, hsa-miR-4458, hsa-miR-4466, hsa-miR-4467, hsa-miR-4468, hsa-miR-4477a, hsa-miR-4478, hsa-miR-4480, hsa-miR-4482-3p, hsa-miR-4485-5p, hsa-miR-4486, hsa-miR-4487, hsa-miR-4488, hsa-miR-449b-3p,
hsa-miR-449c-5p, hsa-miR-4500, hsa-miR-4505, hsa-miR-4510, hsa-miR-452-3p, hsa-miR-4524a-3p, hsa-miR-4524a-5p, hsa-miR-4524b-3p, hsa-miR-4524b-5p, hsa-miR-4530, hsa-miR-4533, hsa-miR-4536-3p, hsa-miR-454-3p, hsa-miR-455-3p, hsa-miR-4638-3p, hsa-miR-4641, hsa-miR-4642, hsa-miR-4643, hsa-miR-4644, hsa-miR-4646-5p, hsa-miR-4649-3p, hsa-miR-4650-3p, hsa-miR-4651, hsa-miR-4659a-5p, hsa-miR-4659b-5p,
hsa-miR-466, hsa-miR-4661-3p, hsa-miR-4662a-3p, hsa-miR-4663, hsa-miR-4664-5p, hsa-miR-4667-3p, hsa-miR-4671-5p, hsa-miR-4677-5p, hsa-miR-4678, hsa-miR-4682, hsa-miR-4684-5p, hsa-miR-4685-3p, hsa-miR-4689, hsa-miR-4691-3p, hsa-miR-4691-5p, hsa-miR-4695-5p, hsa-miR-4697-3p, hsa-miR-4697-5p, hsa-miR-4698, hsa-miR-4708-3p, hsa-miR-4709-5p, hsa-miR-4710, hsa-miR-4722-3p, hsa-miR-4722-5p, hsa-miR-4723-3p,
hsa-miR-4724-5p, hsa-miR-4728-5p, hsa-miR-4731-5p, hsa-miR-4732-5p, hsa-miR-4733-3p, hsa-miR-4733-5p, hsa-miR-4739, hsa-miR-4740-3p, hsa-miR-4753-3p, hsa-miR-4756-5p, hsa-miR-4757-5p, hsa-miR-4762-5p, hsa-miR-4763-3p, hsa-miR-4763-5p, hsa-miR-4766-5p, hsa-miR-4767, hsa-miR-4768-3p, hsa-miR-4768-5p, hsa-miR-4772-3p, hsa-miR-4776-3p, hsa-miR-4782-5p, hsa-miR-4783-5p, hsa-miR-4784, hsa-miR-4786-5p, hsa-miR-4787-5p,
hsa-miR-4789-3p, hsa-miR-4789-5p, hsa-miR-4793-3p, hsa-miR-4793-5p, hsa-miR-4796-3p, hsa-miR-4799-5p, hsa-miR-4802-3p, hsa-miR-483-5p, hsa-miR-485-5p, hsa-miR-488-3p, hsa-miR-491-5p, hsa-miR-495-3p, hsa-miR-495-5p, hsa-miR-497-5p, hsa-miR-499a-3p, hsa-miR-499b-3p, hsa-miR-5004-3p, hsa-miR-5007-5p, hsa-miR-5008-5p, hsa-miR-500b-3p, hsa-miR-5010-3p, hsa-miR-5011-5p, hsa-miR-503-5p, hsa-miR-504-5p, hsa-miR-505-3p,
hsa-miR-508-5p, hsa-miR-5089-5p, hsa-miR-5093, hsa-miR-5094, hsa-miR-510-5p, hsa-miR-5100, hsa-miR-511-3p, hsa-miR-512-3p, hsa-miR-512-5p, hsa-miR-513a-3p, hsa-miR-513b-3p, hsa-miR-513b-5p, hsa-miR-513c-3p, hsa-miR-513c-5p, hsa-miR-514b-5p, hsa-miR-515-3p, hsa-miR-515-5p, hsa-miR-516b-5p, hsa-miR-5186, hsa-miR-5187-5p, hsa-miR-5188, hsa-miR-5189-5p, hsa-miR-5191, hsa-miR-5192, hsa-miR-5193,
hsa-miR-5197-5p, hsa-miR-519a-3p, hsa-miR-519b-3p, hsa-miR-519c-3p, hsa-miR-519d-3p, hsa-miR-519e-3p, hsa-miR-519e-5p, hsa-miR-520a-3p, hsa-miR-520a-5p, hsa-miR-520b-3p, hsa-miR-520c-3p, hsa-miR-520d-3p, hsa-miR-520e-3p, hsa-miR-520g-3p, hsa-miR-520h, hsa-miR-525-5p, hsa-miR-526b-3p, hsa-miR-532-3p, hsa-miR-532-5p, hsa-miR-543, hsa-miR-544a, hsa-miR-544b, hsa-miR-545-5p, hsa-miR-548ae-3p, hsa-miR-548ah-3p,
hsa-miR-548ah-5p, hsa-miR-548aj-3p, hsa-miR-548aj-5p, hsa-miR-548al, hsa-miR-548am-3p, hsa-miR-548aq-3p, hsa-miR-548at-5p, hsa-miR-548av-5p, hsa-miR-548aw, hsa-miR-548b-3p, hsa-miR-548e-5p, hsa-miR-548f-5p, hsa-miR-548g-5p, hsa-miR-548j-3p, hsa-miR-548k, hsa-miR-548n, hsa-miR-548q, hsa-miR-548v, hsa-miR-548x-3p, hsa-miR-548x-5p, hsa-miR-550a-3-5p, hsa-miR-550a-5p, hsa-miR-551a, hsa-miR-551b-3p, hsa-miR-551b-5p,
hsa-miR-5579-3p, hsa-miR-558, hsa-miR-5581-5p, hsa-miR-5582-5p, hsa-miR-5588-3p, hsa-miR-5589-5p, hsa-miR-561-3p, hsa-miR-561-5p, hsa-miR-567, hsa-miR-5681a, hsa-miR-5684, hsa-miR-5688, hsa-miR-5689, hsa-miR-569, hsa-miR-5690, hsa-miR-5691, hsa-miR-5692a, hsa-miR-5692b, hsa-miR-5692c, hsa-miR-5694, hsa-miR-5700, hsa-miR-5701, hsa-miR-5706, hsa-miR-574-3p, hsa-miR-574-5p,
hsa-miR-576-5p, hsa-miR-578, hsa-miR-5787, hsa-miR-580-3p, hsa-miR-589-3p, hsa-miR-590-3p, hsa-miR-593-5p, hsa-miR-596, hsa-miR-597-3p, hsa-miR-600, hsa-miR-603, hsa-miR-605-3p, hsa-miR-607, hsa-miR-6072, hsa-miR-608, hsa-miR-6083, hsa-miR-6084, hsa-miR-6086, hsa-miR-6089, hsa-miR-612, hsa-miR-6127, hsa-miR-6128, hsa-miR-6129, hsa-miR-613, hsa-miR-6130,
hsa-miR-6132, hsa-miR-6133, hsa-miR-615-3p, hsa-miR-618, hsa-miR-619-5p, hsa-miR-627-3p, hsa-miR-633, hsa-miR-634, hsa-miR-639, hsa-miR-641, hsa-miR-642b-5p, hsa-miR-646, hsa-miR-647, hsa-miR-6499-3p, hsa-miR-6499-5p, hsa-miR-650, hsa-miR-6500-3p, hsa-miR-6501-3p, hsa-miR-6501-5p, hsa-miR-6506-5p, hsa-miR-6507-5p, hsa-miR-6509-3p, hsa-miR-6511a-3p, hsa-miR-6511a-5p, hsa-miR-6511b-3p,
hsa-miR-6511b-5p, hsa-miR-6512-3p, hsa-miR-6514-3p, hsa-miR-6516-5p, hsa-miR-655-5p, hsa-miR-658, hsa-miR-659-3p, hsa-miR-660-3p, hsa-miR-661, hsa-miR-665, hsa-miR-670-3p, hsa-miR-670-5p, hsa-miR-6716-5p, hsa-miR-6720-5p, hsa-miR-6721-5p, hsa-miR-6724-5p, hsa-miR-6727-3p, hsa-miR-6728-3p, hsa-miR-6728-5p, hsa-miR-6730-5p, hsa-miR-6731-3p, hsa-miR-6731-5p, hsa-miR-6734-3p, hsa-miR-6736-3p, hsa-miR-6737-5p,
hsa-miR-6739-3p, hsa-miR-6742-3p, hsa-miR-6742-5p, hsa-miR-6744-3p, hsa-miR-6746-5p, hsa-miR-6747-5p, hsa-miR-6749-3p, hsa-miR-6749-5p, hsa-miR-675-5p, hsa-miR-6752-3p, hsa-miR-6753-5p, hsa-miR-6754-5p, hsa-miR-6757-5p, hsa-miR-6758-5p, hsa-miR-6760-5p, hsa-miR-6763-5p, hsa-miR-6765-3p, hsa-miR-6767-3p, hsa-miR-6769a-3p, hsa-miR-6769b-3p, hsa-miR-6770-5p, hsa-miR-6771-5p, hsa-miR-6773-5p, hsa-miR-6776-5p, hsa-miR-6778-3p,
hsa-miR-6779-5p, hsa-miR-6780a-5p, hsa-miR-6781-3p, hsa-miR-6781-5p, hsa-miR-6783-3p, hsa-miR-6784-3p, hsa-miR-6785-5p, hsa-miR-6787-3p, hsa-miR-6788-5p, hsa-miR-6791-3p, hsa-miR-6791-5p, hsa-miR-6792-3p, hsa-miR-6793-3p, hsa-miR-6797-5p, hsa-miR-6801-3p, hsa-miR-6802-5p, hsa-miR-6804-5p, hsa-miR-6805-3p, hsa-miR-6807-5p, hsa-miR-6808-5p, hsa-miR-6809-3p, hsa-miR-6809-5p, hsa-miR-6810-3p, hsa-miR-6811-3p, hsa-miR-6811-5p,
hsa-miR-6812-5p, hsa-miR-6813-3p, hsa-miR-6814-5p, hsa-miR-6815-5p, hsa-miR-6817-3p, hsa-miR-6818-5p, hsa-miR-6819-3p, hsa-miR-6819-5p, hsa-miR-6825-5p, hsa-miR-6829-3p, hsa-miR-6831-5p, hsa-miR-6832-5p, hsa-miR-6833-3p, hsa-miR-6836-3p, hsa-miR-6836-5p, hsa-miR-6838-5p, hsa-miR-6839-5p, hsa-miR-6840-3p, hsa-miR-6842-3p, hsa-miR-6846-5p, hsa-miR-6847-3p, hsa-miR-6848-5p, hsa-miR-6849-3p, hsa-miR-6852-5p, hsa-miR-6856-5p,
hsa-miR-6858-5p, hsa-miR-6859-5p, hsa-miR-6860, hsa-miR-6861-5p, hsa-miR-6862-3p, hsa-miR-6864-3p, hsa-miR-6865-3p, hsa-miR-6865-5p, hsa-miR-6867-5p, hsa-miR-6869-5p, hsa-miR-6871-5p, hsa-miR-6873-3p, hsa-miR-6873-5p, hsa-miR-6877-3p, hsa-miR-6878-3p, hsa-miR-6878-5p, hsa-miR-6883-5p, hsa-miR-6884-5p, hsa-miR-6888-5p, hsa-miR-6891-3p, hsa-miR-6892-3p, hsa-miR-6893-5p, hsa-miR-6894-3p, hsa-miR-7-5p, hsa-miR-708-5p,
hsa-miR-7108-3p, hsa-miR-7110-3p, hsa-miR-7112-5p, hsa-miR-7113-5p, hsa-miR-7114-3p, hsa-miR-7151-3p, hsa-miR-7152-5p, hsa-miR-7156-3p, hsa-miR-7156-5p, hsa-miR-7159-3p, hsa-miR-7160-3p, hsa-miR-7160-5p, hsa-miR-7161-3p, hsa-miR-7162-3p, hsa-miR-718, hsa-miR-744-3p, hsa-miR-744-5p, hsa-miR-7515, hsa-miR-759, hsa-miR-761, hsa-miR-766-3p, hsa-miR-767-5p, hsa-miR-7703, hsa-miR-7847-3p, hsa-miR-7855-5p,
hsa-miR-7977, hsa-miR-802, hsa-miR-8054, hsa-miR-8055, hsa-miR-8057, hsa-miR-8064, hsa-miR-8066, hsa-miR-8068, hsa-miR-8072, hsa-miR-8084, hsa-miR-8085, hsa-miR-8485, hsa-miR-873-5p, hsa-miR-874-5p, hsa-miR-875-3p, hsa-miR-877-3p, hsa-miR-877-5p, hsa-miR-887-5p, hsa-miR-890, hsa-miR-9-5p, hsa-miR-922, hsa-miR-924, hsa-miR-92a-2-5p, hsa-miR-92a-3p, hsa-miR-93-5p,
hsa-miR-934, hsa-miR-939-3p, hsa-miR-939-5p, hsa-miR-940, hsa-miR-942-3p, hsa-miR-944, hsa-miR-9500, hsa-miR-98-5p
